Organism: Saccharomyces cerevisiae S288C
Source: Gene Ontology annotations
Aspect: biological process
Evidence codes: IBA biological aspect of ancestor

Genes annotated directly (1):
- NNR2 (NADHX dehydratase): involved in, IBA

Further genes annotated to more specific terms (1):
- PHO13 (4-nitrophenylphosphatase)

GO term: metabolite repair
A cellular process that, through single- or multi-step enzymatic reactions, repairs useless or toxic endogenous compounds, formed as by-products of primary metabolism, by converting them into useful metabolites.
Identifier: GO:0110051
Parent terms: is a metabolic process
Child terms with annotated genes: toxic metabolite repair (1)
